Set: GOBP_NEURON_CELLULAR_HOMEOSTASIS
Species: Mus musculus
Database: MSigDB 2026.2.Mm, GO biological process
Description: neuron cellular homeostasis
Exact source: GO:0070050

Members (70):
Cacna1e, Atp6v0a4, Cacna1d, Npy1r, Mink1, Tmem175, Atp6v1e1, Cnr1, Prkaa1, Prkn, Erc2, Slc8a2, Cacna1a, Fggy, Chrna1, Clcn3, Atp6v1b1, Atp6v1g1, Atp6v1a, Ifnb1, Atp6v1g2, Rimbp2, Erc1, Npy, Aim2,
P2ry2, Atp6ap1, Taok1, Atp6v1h, P2rx1, Kcnh1, Calb2, Marcksl1, P2ry4, Atp6v1b2, Slc9a6, Atp6v1c1, Map1a, Htr1b, Atp2b3, P2ry1, Calb1, Haao, Dmxl2, Nell2, Dctn1, Atp6v1d, Atp6ap2, Atp6v0e2, Atp6v0c,
P2rx2, Atp6v1g3, Osbpl2, Cacnb4, Cacnb2, Slc17a7, Cdk5, Atp6v0a1, Tsc22d4, Chmp2b, Cacna1b, Sv2b, Ncs1, Atp6v1f, Atp6v0d1, Tyro3, Cx3cl1, Adora1, Tspoap1, Psen2
